# amine metabolic process

Organism: Danio rerio
Source: Gene Ontology annotations
Aspect: biological process
Evidence codes: IBA biological aspect of ancestor; IEA electronic annotation

The chemical reactions and pathways involving any organic compound that is weakly basic in character and contains an amino or a substituted amino group. Amines are called primary, secondary, or tertiary according to whether one, two, or three carbon atoms are attached to the nitrogen atom.

Genes annotated directly (2):
- aoc2 (amine oxidase copper containing 2): involved in, IEA; IBA
- maoa (monoamine oxidase a): involved in, IEA

Further genes annotated to more specific terms (15):
azin1a, azin1b, comta, comtb, hdc, hnmt, paox, paox1, sat2a.1, sat2b, smox, srm, th2, tomt, tyr

Identifier: GO:0009308
Synonyms: amine metabolism; cellular amine metabolic process
Parent terms: is a metabolic process
Child terms with annotated genes: biogenic amine metabolic process (16); amine biosynthetic process (6); amine catabolic process (8)
